# dendritic spine cytoplasm

Organism: Mus musculus
Source: Gene Ontology annotations
Aspect: cellular component
Evidence codes: ISO sequence orthology

The region of the neuronal cytoplasm located in dendritic spines.

Genes annotated directly (3):
- Baiap2 (brain-specific angiogenesis inhibitor 1-associated protein 2): located in, ISO
- Pick1 (protein interacting with C kinase 1): located in, ISO
- Gria2 (glutamate receptor, ionotropic, AMPA2 (alpha 2)): located in, ISO

Identifier: GO:0061846
Parent terms: is a dendrite cytoplasm; part of dendritic spine
